# inherited retinal dystrophy

Organism: Homo sapiens
Source: GenCC gene-disease validity submissions

Genes (29):
- C19orf44 (chromosome 19 open reading frame 44): limited (autosomal recessive, Ambry Genetics)
- NR2E3 (nuclear receptor subfamily 2 group E member 3): definitive (autosomal dominant, ClinGen) PMID:15190009 PMID:17564971
- SPATA7 (spermatogenesis associated 7): definitive (autosomal recessive, ClinGen) PMID:19268277 PMID:21310915
- CRB1 (crumbs cell polarity complex component 1): definitive (autosomal recessive, ClinGen) PMID:10508521 PMID:11231775
- UBAP1L (ubiquitin associated protein 1 like): definitive (autosomal recessive, Ambry Genetics); strong (autosomal recessive, LiferaOmics) PMID:38293907 PMID:39325468
- SEMA4A (semaphorin 4A): moderate (autosomal recessive, PanelApp Australia) PMID:15277503 PMID:16199541
- LARS1 (leucyl-tRNA synthetase 1): limited (autosomal recessive, LiferaOmics)
- PRPF4 (pre-mRNA splicing tri-snRNP complex factor PRPF4): moderate (autosomal dominant, ClinGen) PMID:9257651 PMID:9328476
- STX3 (syntaxin 3): strong (autosomal recessive, LiferaOmics) PMID:33974130 PMID:38098057
- KCNV2 (potassium voltage-gated channel modifier subfamily V member 2): definitive (autosomal recessive, ClinGen) PMID:16909397 PMID:18235024
- LRAT (lecithin retinol acyltransferase): definitive (autosomal recessive, ClinGen) PMID:11381255 PMID:14684738
- SLC24A1 (solute carrier family 24 member 1): definitive (autosomal recessive, ClinGen) PMID:20850105 PMID:26246500
- PRPH2 (peripherin 2): moderate (autosomal recessive, Ambry Genetics)
- RNU4-2 (RNA, U4 small nuclear 2): strong (autosomal dominant, ClinGen) PMID:26106855 PMID:30239781
- C1QTNF5 (C1q and TNF related 5): definitive (autosomal dominant, ClinGen) PMID:12944416 PMID:16123441
- IMPG1 (interphotoreceptor matrix proteoglycan 1): strong (semidominant, PanelApp Australia) PMID:23993198 PMID:28644393
- SIX6 (SIX homeobox 6): limited (autosomal recessive, Ambry Genetics)
- HGSNAT (heparan-alpha-glucosaminide N-acetyltransferase): definitive (autosomal recessive, ClinGen) PMID:25859010 PMID:27608171
- RPGRIP1 (RPGR interacting protein 1): definitive (autosomal recessive, ClinGen) PMID:10958648 PMID:11104772
- AGBL5 (AGBL carboxypeptidase 5): definitive (autosomal recessive, ClinGen) PMID:24022482 PMID:26355662
- REEP6 (receptor accessory protein 6): definitive (autosomal recessive, ClinGen) PMID:24691551 PMID:27889058
- KCNJ13 (potassium inwardly rectifying channel subfamily J member 13): definitive (autosomal recessive, ClinGen) PMID:21763485 PMID:25475713
- GNAT1 (G protein subunit alpha transducin 1): definitive (autosomal dominant, ClinGen) PMID:8673138 PMID:16207703; definitive (autosomal recessive, ClinGen) PMID:11095744 PMID:16269358
- ARHGEF18 (Rho/Rac guanine nucleotide exchange factor 18): moderate (autosomal recessive, ClinGen) PMID:23698346 PMID:28132693
- ASRGL1 (asparaginase and isoaspartyl peptidase 1): limited (autosomal recessive, Franklin by Genoox)
- CLN3 (CLN3 lysosomal/endosomal transmembrane protein, battenin): definitive (autosomal recessive, G2P) PMID:23847139 PMID:24154662
- PDE6B (phosphodiesterase 6B): definitive (autosomal recessive, ClinGen) PMID:227876 PMID:7599633
- ADAMTS18 (ADAM metallopeptidase with thrombospondin type 1 motif 18): limited (autosomal recessive, Franklin by Genoox) PMID:23356391
- RBP3 (retinol binding protein 3): definitive (autosomal recessive, ClinGen) PMID:9614228 PMID:19074801

Shown not to apply (1):
- AIPL1 (AIP like 1 HSP90 co-chaperone): disputed evidence (autosomal dominant, ClinGen) PMID:10873396 PMID:25274777

Identifier: MONDO:0019118
